# Liver - Erythroid cells (cell type enriched in tissue)

Organism: Homo sapiens
Source: Human Protein Atlas

Genes (29):
AHSP, ALAS2, ANK1, AZU1, BPI, CA1, CEACAM8, EPB42, GATA1, GFI1B, GYPA, GYPB, HBA1, HBA2, HBB, HBD, HBM, HBQ1, HEMGN, IFIT1B, KLF1, OR10Z1, RHAG, SLC4A1, SNCA,
SPTA1, SPTB, TMCC2, TRIM58
